GOBP_PROGRAMMED_NECROTIC_CELL_DEATH
Homo sapiens, MSigDB 2026.2.Hs, GO biological process

programmed necrotic cell death

Exact source: GO:0097300

Members (59):
- CASP8 (caspase 8)
- TLR3 (toll like receptor 3)
- TSPO (translocator protein)
- MUTYH (mutY DNA glycosylase)
- SPATA2 (spermatogenesis associated 2)
- TMEM215 (transmembrane protein 215)
- NINJ1 (ninjurin 1)
- ATG9B (autophagy related 9B)
- TRPM7 (transient receptor potential cation channel subfamily M member 7)
- NUPR1 (nuclear protein 1, transcriptional regulator)
- PRKN (parkin RBR E3 ubiquitin protein ligase)
- MIR223 (microRNA 223)
- SLC25A4 (solute carrier family 25 member 4)
- FADD (Fas associated via death domain)
- BIRC2 (baculoviral IAP repeat containing 2)
- ZBP1 (Z-DNA binding protein 1)
- BOK (BCL2 family apoptosis regulator BOK)
- ASAH1 (N-acylsphingosine amidohydrolase 1)
- ADPRS (ADP-ribosylserine hydrolase)
- ITCH (itchy E3 ubiquitin protein ligase)
- OGT (O-linked N-acetylglucosamine (GlcNAc) transferase)
- CASP2 (caspase 2)
- MIR107 (microRNA 107)
- PPIF (peptidylprolyl isomerase F)
- ITPK1 (inositol-tetrakisphosphate 1-kinase)
- MIR92A1 (microRNA 92a-1)
- PGAM5 (PGAM family member 5, mitochondrial serine/threonine protein phosphatase)
- AIFM1 (apoptosis inducing factor mitochondria associated 1)
- MLKL (mixed lineage kinase domain like pseudokinase)
- ATG9A (autophagy related 9A)
- ALKBH7 (alkB homolog 7, RNA demethylase)
- PARP1 (poly(ADP-ribose) polymerase 1)
- FASLG (Fas ligand)
- IPMK (inositol polyphosphate multikinase)
- MIR214 (microRNA 214)
- CASP6 (caspase 6)
- MIR221 (microRNA 221)
- MAP3K7 (mitogen-activated protein kinase kinase kinase 7)
- NOL3 (nucleolar protein 3)
- RIPK1 (receptor interacting serine/threonine kinase 1)
- MIR103A1 (microRNA 103a-1)
- FAS (Fas cell surface death receptor)
- CYLD (CYLD lysine 63 deubiquitinase)
- TNF (tumor necrosis factor)
- LTB (lymphotoxin beta)
- MIR22 (microRNA 22)
- RIPK3 (receptor interacting serine/threonine kinase 3)
- MIR485 (microRNA 485)
- LTA (lymphotoxin alpha)
- CAV1 (caveolin 1)
- YBX3 (Y-box binding protein 3)
- TP53 (tumor protein p53)
- FZD9 (frizzled class receptor 9)
- CFLAR (CASP8 and FADD like apoptosis regulator)
- MIR101-1 (microRNA 101-1)
- LTBR (lymphotoxin beta receptor)
- BIRC3 (baculoviral IAP repeat containing 3)
- ARHGEF2 (Rho/Rac guanine nucleotide exchange factor 2)
- PELI1 (pellino E3 ubiquitin protein ligase 1)
